Gene set: abnormal nasal cavity morphology
Species: Mus musculus (genes given as human orthologs)
Database: Harmonizome dataset MPO Gene-Phenotype Associations
Description: any structural anomaly of the portion of the respiratory tract that extends from the nares to the pharynx; the nasal cavity is lined with ciliated mucosa (Mammalian Phenotype Ontology, MP_0002237)
Link: http://www.informatics.jax.org/searches/Phat.cgi?id=MP:0002237
Set type: phenotype
Association: gene-phenotype associations from phenotyping studies of knockout mice
Measurement: association by various assays depending on phenotype

Genes (17):
ZEB1 SFN E2F4 TCOF1 HESX1 EDA GSC RPL38 ZNF423 ALDH1A3 HHAT COL2A1 OTX2 GLI3 PAX6 SIX1 DHCR7
